Organism: Homo sapiens
Source: Enrichr library Jensen DISEASES
Set type: genes associated with a disease
Resource: http://diseases.jensenlab.org/

Genes (27):
MT-TN MT-CO1 MT-TW MT-ND2 MT-ND3 FDX2 MT-TL1 SLC25A42 MT-TS1 MT-ATP8 CHCHD10 DGUOK MT-ND1 MT-ATP6 TYMP TRMU SUCLA2 MT-TM SUCLG1 PABPN1 MT-ND4L MT-CO3 LARS2 MRRF MT-ND4
MT-TL2 MT-ND6

Gene list: Mitochondrial myopathy
